Disease: X-linked intellectual disability-hypotonic facies syndrome-1
Species: Mus musculus
Database: Alliance of Genome Resources disease annotations
Description: A syndromic X-linked intellectual disability that is characterized primarily by severely impaired intellectual development, dysmorphic facies, and a highly skewed X-inactivation pattern in carrier women and that has material basis in mutation in the ATRX gene on chromosome Xq13. This now comprises several syndromes previously reported separately, including Carpenter-Waziri syndrome, Holmes-Gang syndrome, and Smith-Fineman-Myers syndrome.
Identifier: DOID:0080982
Synonyms: Carpenter-Waziri syndrome; Chudley-Lowry-Hoar syndrome; Chudley-Lowry syndrome; Chudley mental retardation syndrome; Chudley syndrome 1; Holmes-Gang syndrome
Parent terms: is a syndromic X-linked intellectual disability; is a hypogonadism; is a Growth Disorders; is a Deafness
Evidence codes: IEA electronic annotation

Associated genes (1):
- Atrx (ATRX, chromatin remodeler): implicated via orthology, IEA based on ATRX (Hsa)
